GO term: regulation of mRNA stability
Species: Candida dubliniensis CD36
Database: Gene Ontology annotations
Description: Any process that modulates the propensity of mRNA molecules to degradation. Includes processes that both stabilize and destabilize mRNAs.
Identifier: GO:0043488
Parent terms: is a regulation of RNA stability; is a regulation of mRNA catabolic process
Child terms with annotated genes: regulation of mRNA stability involved in response to stress (1); mRNA stabilization (1); mRNA destabilization (2)
Aspect: biological process
Evidence codes: IEA electronic annotation

Genes annotated directly (1):
- CD36_02650 (uncharacterized protein): acts upstream of or within, IEA

Further genes annotated to more specific terms (4):
CD36_03170, CD36_63610, CD36_73530, NAM7
